Gene set: Carcinoma, Renal Cell
Species: Homo sapiens
Database: Harmonizome dataset HuGE Navigator Gene-Phenotype Associations
Set type: phenotype
Association: gene-phenotype associations by automated GWAS curation
Measurement: genetic association by text-mining

Genes (204):
CASP8, CDH1, TRPV5, CDCP1, ERCC2, ESR1, AGO1, CCND1, MIR196A2, DKK2, NFYC, PDGFRA, ITGB3, KDM6A, BCL2, HLA-DQB1, TGFB1, MIR34B, EGFR, IL1A, GSTP1, UGT1A9, IRF2, PWAR1, APEX1,
TNF, MIR26A1, ERC2, MED12, HLA-DQA1, NR1I3, SETD2, CTDSPL, MTOR, CDKN1A, NOS3, NSRP1, TGFBR1, TRPV6, FAS, HLA-DRB5, XRCC1, APOE, STAT3, KDR, CTLA4, MIR373, IL10, MIR27A, SDHB,
INKA2, VDR, MDM2, CYP1B1, MIR30A, CYP3A4, SOCS3, JAK3, FASLG, DROSHA, MITF, MIR219A1, SEMA4G, XRCC6, GSTM3, DKK4, HLA-DRB3, MAPK1, GPC1, XPA, AGTR1, IFNG, PPARG, BHLHA15, TARBP2,
MTHFR, MIR423, IL4R, IL13, HAVCR2, GCN1, PTGS1, CXCL8, SVIL, IL16, IL6, MIR499A, MIR30C1, MLH1, GSTT1, CA9, MIR604, IGFBP3, WT1, GEMIN4, XPO5, MIR100, RING1, ITPR2, DAAM2,
AGT, OGG1, SERPINE1, MMP3, CYP3A5, VEGFA, CCL5, MCM6, MMP1, PBRM1, EDN1, CYP2C8, ALAD, DELEC1, RAN, MIR631, NKIRAS1, FLT1, CYP2D6, NAT2, FLT3, AR, DICER1, PTGS2, EGLN1,
GSTM1, ABCB1, CCR2, TERT, CALB1, MIR608, COMT, AURKA, APOC1, KDM5C, PIWIL1, TFRC, CYP1A2, IRF8, EGF, MACF1, CXCL12, EGLN3, AKT2, HUWE1, CYP1A1, BIRC5, DDX20, PON1, SDHC,
MSH2, TAP1, UGT1A1, SDHD, DKK3, CCL2, ABCC2, HIF1A, NR1I2, MET, TP53, CCNC, RASSF1, CASP9, PRKDC, KRAS, IL18, SMAD7, XRCC3, MIR124-1, MIR492, MIR149, SLCO1B1, AGO2, VHL,
CXCR4, AKT1, AKT3, FLT4, EGLN2, NFKB1, RXRA, BAP1, ABCG2, ZEB2, PTPRD, XPC, IL4, ERCC1, SCARB1, NEIL1, ERCC5, MIR146A, GNAS, HLA-DRB4, FH, PTEN, BRK1, EPAS1, DGCR8,
ACE, RET, SFRP4, HLA-DRB1
